# GOMF_RIBOSOME_BINDING

Organism: Homo sapiens
Source: MSigDB 2026.2.Hs, GO molecular function

ribosome binding

Members (118):
- ABCE1 (ATP binding cassette subfamily E member 1)
- ABCF1 (ATP binding cassette subfamily F member 1)
- ANG (angiogenin)
- BAG6 (BAG cochaperone 6)
- C1QBP (complement C1q binding protein)
- CCDC47 (coiled-coil domain containing 47)
- CPEB1 (cytoplasmic polyadenylation element binding protein 1)
- CPEB2 (cytoplasmic polyadenylation element binding protein 2)
- CPEB3 (cytoplasmic polyadenylation element binding protein 3)
- CPEB4 (cytoplasmic polyadenylation element binding protein 4)
- CPSF6 (cleavage and polyadenylation specific factor 6)
- DAP (death associated protein)
- DAPL1 (death associated protein like 1)
- DDX3X (DEAD-box helicase 3 X-linked)
- DENR (density regulated re-initiation and release factor)
- DHX29 (DExH-box helicase 29)
- DHX33 (DEAH-box helicase 33)
- DHX9 (DExH-box helicase 9)
- DNAJC2 (DnaJ heat shock protein family (Hsp40) member C2)
- EEF2 (eukaryotic translation elongation factor 2)
- EFL1 (elongation factor like GTPase 1)
- EIF1 (eukaryotic translation initiation factor 1)
- EIF1B (eukaryotic translation initiation factor 1B)
- EIF2A (eukaryotic translation initiation factor 2A)
- EIF2S1 (eukaryotic translation initiation factor 2 subunit alpha)
- EIF3C (eukaryotic translation initiation factor 3 subunit C)
- EIF3K (eukaryotic translation initiation factor 3 subunit K)
- EIF5A (eukaryotic translation initiation factor 5A)
- EIF5A2 (eukaryotic translation initiation factor 5A2)
- EIF5AL1 (eukaryotic translation initiation factor 5A like 1)
- EIF6 (eukaryotic translation initiation factor 6)
- ERAL1 (Era like 12S mitochondrial rRNA chaperone 1)
- ERI1 (exoribonuclease 1)
- ETF1 (eukaryotic translation termination factor 1)
- FMR1 (fragile X messenger ribonucleoprotein 1)
- G3BP1 (G3BP stress granule assembly factor 1)
- GEMIN5 (gem nuclear organelle associated protein 5)
- GTPBP10 (GTP binding protein 10)
- GTPBP6 (GTP binding protein 6)
- GUF1 (GTP binding elongation factor GUF1)
- HABP4 (hyaluronan binding protein 4)
- HSPA5 (heat shock protein family A (Hsp70) member 5)
- IFRD2 (interferon related developmental regulator 2)
- IGHMBP2 (immunoglobulin mu DNA binding protein 2)
- IMPACT (impact RWD domain protein)
- LARP1 (La ribonucleoprotein 1, translational regulator)
- LETM1 (leucine zipper and EF-hand containing transmembrane protein 1)
- LETM2 (leucine zipper and EF-hand containing transmembrane protein 2)
- LETMD1 (LETM1 domain containing 1)
- LTN1 (listerin E3 ubiquitin protein ligase 1)
- MALSU1 (mitochondrial assembly of ribosomal large subunit 1)
- MAP3K20 (mitogen-activated protein kinase kinase kinase 20)
- MCTS1 (MCTS1 re-initiation and release factor)
- METTL17 (methyltransferase like 17)
- MIURF (mitochondrial elongation factor 1 upstream open reading frame)
- MPV17L2 (MPV17 mitochondrial inner membrane protein like 2)
- MRM2 (mitochondrial rRNA methyltransferase 2)
- MRRF (mitochondrial ribosome recycling factor)
- MTERF4 (mitochondrial transcription termination factor 4)
- MTG2 (mitochondrial ribosome associated GTPase 2)
- MTIF2 (mitochondrial translational initiation factor 2)
- MTIF3 (mitochondrial translational initiation factor 3)
- MTOR (mechanistic target of rapamycin kinase)
- MTRES1 (mitochondrial transcription rescue factor 1)
- MTRFR (mitochondrial translation release factor in rescue)
- NAA10 (N-alpha-acetyltransferase 10, NatA catalytic subunit)
- NAA15 (N-alpha-acetyltransferase 15, NatA auxiliary subunit)
- NAA16 (N-alpha-acetyltransferase 16, NatA auxiliary subunit)
- NCLN (nicalin)
- NDUFAB1 (NADH:ubiquinone oxidoreductase subunit AB1)
- NEMF (nuclear export mediator factor)
- NMD3 (NMD3 ribosome export adaptor)
- NME1 (NME/NM23 nucleoside diphosphate kinase 1)
- NOMO1 (NODAL modulator 1)
- NOMO2 (NODAL modulator 2)
- NOMO3 (NODAL modulator 3)
- NPM1 (nucleophosmin 1)
- NSUN4 (NOP2/Sun RNA methyltransferase 4)
- OLA1 (Obg like ATPase 1)
- OXA1L (OXA1L mitochondrial inner membrane insertase)
- PELO (pelota mRNA surveillance and ribosome rescue factor)
- PTCD3 (pentatricopeptide repeat domain 3)
- PYM1 (PYM1 exon junction complex associated factor)
- RACK1 (receptor for activated C kinase 1)
- RBFA (ribosome binding factor A)
- RBM3 (RNA binding motif protein 3)
- RICTOR (RPTOR independent companion of MTOR complex 2)
- RPSA (ribosomal protein SA)
- SBDS (SBDS ribosome maturation factor)
- SEC61A1 (SEC61 translocon subunit alpha 1)
- SEC61A2 (SEC61 translocon subunit alpha 2)
- SEC61B (SEC61 translocon subunit beta)
- SEC61G (SEC61 translocon subunit gamma)
- SERBP1 (SERPINE1 mRNA binding protein 1)
- SHFL (shiftless antiviral inhibitor of ribosomal frameshifting)
- SLFN12 (schlafen family member 12)
- SLFN12L (schlafen family member 12 like)
- SLFN14 (schlafen family member 14)
- SLFN5 (schlafen family member 5)
- SMIM26 (small integral membrane protein 26)
- SRP19 (signal recognition particle 19)
- SRP68 (signal recognition particle 68)
- SRP72 (signal recognition particle 72)
- STAU2 (staufen double-stranded RNA binding protein 2)
- TACO1 (translational activator of cytochrome c oxidase I)
- TMCO1 (transmembrane and coiled-coil domains 1)
- TMEM147 (transmembrane protein 147)
- TMEM223 (transmembrane protein 223)
- TTC5 (tetratricopeptide repeat domain 5)
- UNG (uracil DNA glycosylase)
- UNK (unk zinc finger)
- UQCC5 (ubiquinol-cytochrome c reductase complex assembly factor 5)
- USP16 (ubiquitin specific peptidase 16)
- YTHDF1 (YTH N6-methyladenosine RNA binding protein F1)
- YTHDF3 (YTH N6-methyladenosine RNA binding protein F3)
- ZC3H12A (zinc finger CCCH-type containing 12A)
- ZNF574 (zinc finger protein 574)
- ZNF598 (zinc finger protein 598, E3 ubiquitin ligase)

Exact source: GO:0043022
